microRNA set: SLC30A7
Species: Homo sapiens
Database: miEAA, NPInter mature

microRNAs (14):
hsa-miR-4312, hsa-miR-514a-3p, hsa-miR-3119, hsa-miR-412-3p, hsa-miR-3182, hsa-miR-495-3p, hsa-miR-371a-3p, hsa-miR-1185-5p, hsa-miR-514b-3p, hsa-miR-19b-1-5p, hsa-miR-221-3p, hsa-miR-298, hsa-miR-19a-3p, hsa-miR-3187-3p
